Gene set: hsa-miR-4460
Species: Homo sapiens
Database: Harmonizome dataset TargetScan Predicted Conserved microRNA Targets
Link: http://www.targetscan.org/cgi-bin/targetscan/vert_70/targetscan.cgi?mirg=hsa-miR-4460
Set type: microRNA
Association: target gene-microRNA associations predicted using conserved miRNA seed sequences
Measurement: association by computational motif search

Genes (187):
BACH1, KATNBL1, MMD, ZNF800, SLC44A2, CCNE2, C1R, TSPAN12, EGR2, ADAM10, YOD1, DCLRE1C, SORCS1, RNF19A, ARL15, WASF1, PURB, TVP23C, ACSL6, TVP23B, PALM2AKAP2, ZC3H11A, SEPTIN2, CBLL1, LONRF1,
NFASC, CHCHD3, B3GNT1, RALA, ARHGAP19, HDGFL3, TNFRSF21, WDFY3, WNK4, FCHO2, TMEM260, NLK, MATR3, TYW5, FOXP2, LCOR, TIE1, UBE2V1, CTSV, PEDS1-UBE2V1, FGF9, RIC1, LAMP2, GET1, C6orf47,
LAMC1, ZBTB10, MED13, TTYH1, ABHD5, AFTPH, SMOC2, SEL1L, LRP4, SULF2, SRGAP3, GPR161, PARD6B, PRRG1, RRM2, IGFBP5, ANKRD12, NPR3, MECOM, UBA5, MNS1, SLC71A1, MAGI2, CORO2A, SYNJ1,
TM7SF3, HMGB3, KLHL5, LIFR, ACTR1A, FBXO45, VEGFC, CADM4, VEZF1, RAP1B, HAPLN1, PPTC7, ITGBL1, TMEM98, NCEH1, SRCAP, ABCC4, SNTB2, EPB41L2, TGFBR1, RGMB, MICAL3, NKD1, PELI2, CAPN1,
PPM1A, RC3H1, MAN1A2, BMPR2, OSMR, CRISPLD1, HEG1, OTULINL, MIER3, ADGRL2, WASF3, ANO6, MSMP, SMARCAD1, PTBP3, KBTBD2, RNF144A, EIF4E3, RFFL, PHF6, CROT, CDK17, YWHAQ, ZHX1, MARK1,
ST3GAL2, MYH9, HDAC7, DENND1B, NUMBL, KLF6, PJA2, ZNF276, ZCCHC2, HMGB1, REPS2, ST8SIA4, FZD3, LHFPL2, KCTD21, SLC49A4, ZRANB2, ANKFY1, ZNF710, BCL2L1, VCPIP1, EEIG1, SUSD6, PAFAH1B2, VEGFA,
GPD1L, MSN, LENG8, SPTBN1, ADAMTS5, SOX8, CUL3, CUX1, GNA13, DVL3, GDAP1, TTYH3, DLGAP1, DYNC1LI2, RBBP4, DUSP16, IPO7, BBC3, SAP30L, DDX3X, RNF169, DDHD1, SBF1, CDKN2B, MAPK1,
NUCKS1, DCAF17, CLDN19, EXTL1, PGAP3, KCNN3, TENT5A, RBSN, ORC4, NUFIP2, TANC2, VSTM4
